Gene set: paraquat hypersensitive WBPhenotype:0000462
Species: Caenorhabditis elegans
Database: WormEnrichr library Phenotypes WormBase 2018
Set type: genes associated with a phenotype

Genes (56):
ubh-3, frh-1, R13H8.5, F56A4.3, lbp-4, ubh-1, gpx-7, Y73B3A.18, fmo-4, phb-1, gad-3, rhi-1, lbp-6, dcr-1, nnt-1, prdx-3, mev-2, hsf-1, cpl-1, oxy-4, cup-4, gst-10, nlp-7, cyp-14A2, bar-1,
clk-1, lbp-9, daf-18, scc-1, tra-3, atfs-1, abtm-1, ctl-2, phb-2, prdx-2, gsto-1, aak-2, skn-1, pha-4, aakb-2, algn-2, gsr-1, mev-1, par-4, dve-1, R13H8.3, lec-10, aakb-1, pifk-1B, cbp-1,
rad-8, spr-4, nlg-1, daf-16, rpl-36, F17A9.4
